# GO0051262 protein tetramerization

Organism: Homo sapiens
Source: miEAA, miRWalk GO mature

microRNAs (77):
hsa-miR-181d-5p, hsa-miR-485-5p, hsa-miR-196a-5p, hsa-miR-100-5p, hsa-miR-454-3p, hsa-miR-376a-3p, hsa-miR-183-5p, hsa-miR-30b-5p, hsa-miR-193a-5p, hsa-miR-98-5p, hsa-let-7b-5p, hsa-miR-152-3p, hsa-miR-145-5p, hsa-miR-383-5p, hsa-miR-671-5p, hsa-miR-92a-3p, hsa-miR-375-3p, hsa-miR-15a-5p, hsa-miR-150-5p, hsa-miR-20a-5p, hsa-miR-133b, hsa-miR-205-5p, hsa-miR-29c-3p, hsa-miR-7-5p, hsa-miR-324-5p,
hsa-miR-1285-3p, hsa-miR-497-5p, hsa-miR-335-5p, hsa-let-7c-5p, hsa-let-7e-5p, hsa-miR-10b-5p, hsa-miR-32-5p, hsa-miR-376c-3p, hsa-miR-182-5p, hsa-miR-16-5p, hsa-miR-106b-5p, hsa-miR-103a-3p, hsa-miR-125a-5p, hsa-miR-25-3p, hsa-miR-27a-3p, hsa-miR-605-5p, hsa-miR-223-3p, hsa-miR-301b-3p, hsa-miR-214-3p, hsa-miR-608, hsa-miR-139-5p, hsa-miR-34a-5p, hsa-miR-30c-2-3p, hsa-miR-30d-5p, hsa-miR-615-3p,
hsa-miR-138-5p, hsa-miR-30a-5p, hsa-miR-122-5p, hsa-let-7a-5p, hsa-miR-380-5p, hsa-miR-222-3p, hsa-miR-93-3p, hsa-miR-378a-3p, hsa-miR-612, hsa-miR-125b-5p, hsa-let-7d-5p, hsa-miR-1296-5p, hsa-miR-99a-5p, hsa-miR-194-5p, hsa-miR-484, hsa-miR-181b-5p, hsa-miR-26b-5p, hsa-miR-1226-3p, hsa-miR-155-5p, hsa-miR-320a-3p, hsa-miR-215-5p, hsa-miR-22-3p, hsa-miR-193b-3p, hsa-miR-504-5p, hsa-miR-192-5p,
hsa-miR-23b-3p, hsa-miR-221-3p
